# mRNA 3'-splice site recognition

Organism: Canis lupus familiaris
Source: Gene Ontology annotations
Aspect: biological process
Evidence codes: IBA biological aspect of ancestor; IEA electronic annotation

Recognition of the intron 3'-splice site by components of the assembling U2- or U12-type spliceosome.

Genes annotated directly (2):
- ISY1 (ISY1 spliceosome associated protein): involved in, IBA
- SLU7 (SLU7 homolog, splicing factor): involved in, IEA

Identifier: GO:0000389
Synonyms: nuclear mRNA 3'-splice site recognition
Parent terms: is a mRNA splice site recognition
